# Acute Heart Failure

Organism: Homo sapiens
Source: Harmonizome dataset DisGeNET Gene-Disease Associations
Set type: disease
Association: gene-disease associations curated from genetic association studies
Measurement: genetic association by data aggregation from genome-wide association and other genetic association studies

Genes (81):
- IMPACT (impact RWD domain protein)
- TNFRSF11B (TNF receptor superfamily member 11b)
- CALCA (calcitonin related polypeptide alpha)
- FSD1L (fibronectin type III and SPRY domain containing 1 like)
- QSOX1 (quiescin sulfhydryl oxidase 1)
- LTBP3 (latent transforming growth factor beta binding protein 3)
- ERBB2 (erb-b2 receptor tyrosine kinase 2)
- HAVCR1 (hepatitis A virus cellular receptor 1)
- TIMP1 (TIMP metallopeptidase inhibitor 1)
- AMBP (alpha-1-microglobulin/bikunin precursor)
- OPA1 (OPA1 mitochondrial dynamin like GTPase)
- CSF2 (colony stimulating factor 2)
- DBP (D-box binding PAR bZIP transcription factor)
- GOT2 (glutamic-oxaloacetic transaminase 2)
- CRP (C-reactive protein)
- CASP9 (caspase 9)
- MAS1 (MAS1 proto-oncogene, G protein-coupled receptor)
- SERPINA5 (serpin family A member 5)
- IL1B (interleukin 1 beta)
- XDH (xanthine dehydrogenase)
- AMPD1 (adenosine monophosphate deaminase 1)
- PENK (proenkephalin)
- VPS51 (VPS51 subunit of GARP complex)
- GSR (glutathione-disulfide reductase)
- RXFP1 (relaxin family peptide receptor 1)
- UROD (uroporphyrinogen decarboxylase)
- AGTR1 (angiotensin II receptor type 1)
- GLA (galactosidase alpha)
- CASP8 (caspase 8)
- LIPG (lipase G, endothelial type)
- TTR (transthyretin)
- NPPB (natriuretic peptide B)
- ARSL (arylsulfatase L)
- SEMA4D (semaphorin 4D)
- NOS3 (nitric oxide synthase 3)
- FABP1 (fatty acid binding protein 1)
- F8 (coagulation factor VIII)
- FSD1 (fibronectin type III and SPRY domain containing 1)
- IL6 (interleukin 6)
- BDNF (brain derived neurotrophic factor)
- IFNG (interferon gamma)
- REN (renin)
- LCN2 (lipocalin 2)
- AVP (arginine vasopressin)
- GDF15 (growth differentiation factor 15)
- CST3 (cystatin C)
- ADM (adrenomedullin)
- MAP9 (microtubule associated protein 9)
- ADRB1 (adrenoceptor beta 1)
- ACE (angiotensin I converting enzyme)
- MPO (myeloperoxidase)
- FPR2 (formyl peptide receptor 2)
- ALB (albumin)
- ACE2 (angiotensin converting enzyme 2)
- SPP1 (secreted phosphoprotein 1)
- CAT (catalase)
- MED1 (mediator complex subunit 1)
- ACCS (1-aminocyclopropane-1-carboxylate synthase homolog (inactive))
- ANGPT2 (angiopoietin 2)
- ADIPOQ (adiponectin, C1Q and collagen domain containing)
- MUC16 (mucin 16, cell surface associated)
- CD48 (CD48 molecule)
- EPO (erythropoietin)
- JPH3 (junctophilin 3)
- IGFBP7 (insulin like growth factor binding protein 7)
- ACSS2 (acyl-CoA synthetase short chain family member 2)
- CCL5 (C-C motif chemokine ligand 5)
- TWIST1 (twist family bHLH transcription factor 1)
- CASP3 (caspase 3)
- PLA2G15 (phospholipase A2 group XV)
- CPB1 (carboxypeptidase B1)
- IL18 (interleukin 18)
- NR3C2 (nuclear receptor subfamily 3 group C member 2)
- CCN1 (cellular communication network factor 1)
- BRD4 (bromodomain containing 4)
- LTBP2 (latent transforming growth factor beta binding protein 2)
- STAT3 (signal transducer and activator of transcription 3)
- RLN2 (relaxin 2)
- AQP9 (aquaporin 9)
- AGT (angiotensinogen)
- LGALS3 (galectin 3)

Link: https://www.disgenet.org/browser/0/1/0/C0264714
